Relations of Homo sapiens TXNRD2 in curated interaction databases, through Pathway Commons

TXNRD2 interacts with AADAT (BioGRID) [PMID 31536960]; ACOX1 (BioGRID) [PMID 31536960]; AGA (BioGRID) [PMID 31536960]; AKR1B1 (BioGRID) [PMID 26344197]; ARHGAP17 (BioGRID) [PMID 35831314]; BCAS2 (BIND/BioGRID) [PMID 15694360]; BPNT1 (BioGRID) [PMID 33961781]; CFAP418 (IntAct) [PMID 36233334]; CFTR (IntAct) [PMID 35156780]; CHCHD4 (BioGRID) [PMID 31536960]; CS (BioGRID) [PMID 31536960]; CTBP1 (BioGRID) [PMID 36688959]; CYP2S1 (IntAct/BioGRID) [PMID 28514442, 33961781]; DNAJC5 (BioGRID) [PMID 31536960]; ECHS1 (BioGRID) [PMID 31536960]; ENO2 (BioGRID) [PMID 31536960]; EZR (BioGRID) [PMID 26344197]; FERMT2 (BioGRID) [PMID 35831314]; FLRT1 (BioGRID) [PMID 33961781]; FOXR2 (IntAct/BioGRID) [PMID 26186194, 28514442, 33961781]; GLUD1 (BioGRID) [PMID 31536960]; GOT1 (BioGRID) [PMID 31536960]; GSR (BioGRID) [PMID 31536960]; GTF2H1 (BioGRID) [PMID 15625236]; HSCB (IntAct/BioGRID) [PMID 28380382].
TXNRD2 interacts with IDH1 (BioGRID) [PMID 31536960]; IVD (BioGRID) [PMID 31536960]; KYAT3 (BioGRID) [PMID 31536960]; MCFD2 (BioGRID) [PMID 31536960]; NCOA2 (BioGRID) [PMID 12612084]; NCOA6 (BioGRID) [PMID 11158331]; NCOR1 (BioGRID/HPRD) [PMID 11463857, 15598662, 18978041]; NDUFA13 (IntAct/BioGRID) [PMID 24344204]; OAT (BioGRID) [PMID 31536960]; OXCT1 (BioGRID) [PMID 31536960]; PGD (BioGRID) [PMID 31536960]; PI4K2A (BioGRID) [PMID 33961781]; PMPCA (BioGRID) [PMID 31536960]; PNPLA2 (IntAct/BioGRID) [PMID 28514442, 33961781]; PPP1R3C (IntAct/BioGRID) [PMID 26186194, 28514442]; PSEN1 (BioGRID) [PMID 31536960]; PSMC3 (BioGRID) [PMID 11463857]; RDX (BioGRID) [PMID 26344197]; RECQL (BioGRID) [PMID 35831314]; TADA3 (BioGRID) [PMID 20413580]; TF (BioGRID) [PMID 31536960]; TGFB1 (HPRD) [PMID 15247411]; TGFB2 (HPRD) [PMID 15247411]; TGFB3 (HPRD) [PMID 15247411]; TOP3B (BioGRID) [PMID 35748872].
TXNRD2 interacts with TRAP1 (BioGRID) [PMID 31536960]; TRIM29 (BioGRID) [PMID 35831314]; TRIM67 (BioGRID) [PMID 36215168]; TXNDC12 (BioGRID) [PMID 31536960]; TXNRD1 (IntAct/BioGRID) [PMID 28514442, 33961781]; TYK2 (BioGRID) [PMID 31536960]; UQCRFS1 (BioGRID) [PMID 33961781].